Organism: Saccharomyces cerevisiae S288C
Source: Saccharomyces Genome Database phenotype annotations

Genes whose perturbation gives this phenotype (4):
- ARV1 (sterol homeostasis protein ARV1): null, classical genetics, levels of M(IP)2C ~50% that of wt PMID:18287539
- ELO2 (fatty acid elongase ELO2): null, classical genetics, reduced levels of MIP2C in the null mutant PMID:28745545
- ELO3 (fatty acid elongase ELO3): null, classical genetics, reduced levels of MIP2C in the null mutant PMID:28745545
- SLI1 (N-acetyltransferase): null, classical genetics, myriocin (10ng/ml), reduced accumulation of mannose di-inositol diphosphoceramide in the null relative to wt in cells tr PMID:15025559

Phenotype: chemical compound accumulation: decreased (mannosyl diphosphorylinositol ceramide)
Parent terms: is a chemical compound accumulation: decreased
